Gene list: INO80
Organism: Saccharomyces cerevisiae
Source: YeastEnrichr library PPI Hubs BioGRID 2018
Set type: interaction partners of the named gene

Genes (78):
CSE4 IES1 PUP2 LCD1 ARP8 SPT10 RPN5 MMS22 UBP9 IES2 SAN1 NAB2 RVB1 RPT1 MEC1 CDC48 TAF12 ISW1 ESP1 HTA2 ARP5 MET10 HHF1 PAF1 PRE8
RVB2 TAF1 HHT1 UBX4 RPN12 RPN8 RPN11 HHT2 TAF14 RPC82 RFA1 ORC1 GFA1 LEO1 RPN13 NFI1 IES6 CDC73 ARP4 FKH2 HTB1 RPO21 DSN1 MOT1 CTR9
ACT1 HHO1 UBX7 HHF2 IES4 LYS20 HTB2 IES5 HTA1 UBX6 BUL2 GDS1 RAD23 SEM1 PUF3 MDY2 INO80 RTF1 UBP13 SIZ1 DHH1 RPT3 RPN9 GCN5 DEF1
NHP10 IES3 RAD4
